positive regulation of cell growth
Schizosaccharomyces pombe, Gene Ontology annotations

Any process that activates or increases the frequency, rate, extent or direction of cell growth.

Identifier: GO:0030307
Synonyms: up regulation of cell growth; up-regulation of cell growth; upregulation of cell growth
Parent terms: is a regulation of cell growth; is a positive regulation of growth; is a positive regulation of cellular process
Regulates: positively regulates cell growth
Child terms with annotated genes: positive regulation of unidimensional cell growth (3)
Aspect: biological process
Evidence codes: EXP inferred from experiment; IBA biological aspect of ancestor

Genes annotated directly (2):
- mip1 (WD repeat-containing protein): involved in, IBA
- tor2 (TORC1 serine/threonine protein kinase Tor2): involved in, EXP PMID:31833215

Further genes annotated to more specific terms (3):
pom1, gef1, scd1
